ZNF784 (zinc finger protein 784)
Homo sapiens, ChEA3 tissue library, ovary

Content: genes co-expressed with the factor in samples of this tissue

Co-expressed genes (300):
TLNRD1, MYPOP, LIG1, AKT1S1, TRMT61A, C19orf25, DDX28, HSPBP1, THAP4, WDR18, CCDC124, CTB-50L17.10, POLD1, TMEM161A, ZC3H18, RABL6, HNRNPM, GIT1, ZSWIM9, GTF2F1, GRWD1, NCLN, ADRM1, TRIM28, ATAD3A,
FASN, CDK11B, ZNF787, DHRS4, ORAI1, PRELID1, TMEM201, FBXW5, DVL1, ZNF511, EIF3B, IRAK1, DUX4L35, CIZ1, POMGNT2, FTSJ3, IFRD2, PPIL2, FBXL19, PUSL1, ZNF768, XRCC3, WDR5, TEDC1, CCDC97,
CEP131, ARFGAP1, PNKP, ARMC7, MAP2K2, ZNF598, HIRA, MRPS2, SRM, PPM1G, RNF26, NT5DC2, PTGES2, H2AX, EEFSEC, C1orf159, PRPF19, PPAN, NELFB, ABHD8, SLX9, RPL6P30, DUS1L, DGKZ, YRDCP1,
RECQL4, CCM2, RPLP1P13, RNF126, PRR7, ARHGDIA, PLEKHM2, TYSND1, NOSIP, IRF2BP1, TMPRSS9, UBE2V2P3, KLHL17, DDX49, RAB40C, ZNF467, CHPF, RRS1, SURF6, TUT1, CDK2AP2P2, HMGB3P2, BCL9L, SH3GL1, PA2G4P2,
MRPL12, AC018865.5, MIGA2, ATG4B, RP11-549B18.3, RUVBL2, RBM14, NPDC1, PNPLA2, SDHCP4, OR8K4P, RP5-1059H15.1, SPOUT1, DDX41, KPTN, SAPCD2, ARHGAP42P2, TAF6L, AC098824.6, RPS6KA4, GSK3A, NPRL3, GFER, RP11-340I6.5, Z95114.7,
ACOT7, IKBKG, KY, ZNF628, RPL23AP3, RP11-43P8.2, ZNF444, BRAT1, DDX54, SUPT20HL2, FUS, EPN1, CTD-2207L17.1, ZNF668, HMBS, PRMT1, AC115617.2, NCKIPSD, GPR137, ZNF319, OR13Z1P, VDAC2P1, CHMP1A, AMDHD2, SGTA,
DAPK3, PMPCA, NOC2L, AZGP1P2, AC098817.5, GTPBP6, MED16, PHRF1, SSNA1, YRDCP2, NME4, RPS5P3, TTC36, MAP1S, MLLT1, PTGES3P1, CCNG1P1, TRMT2A, MIB2, UGT1A2P, PTPN23, TSR3, SNRNP70, MGAT4B, MTG1,
SPATC1L, STK40, KIAA2013, GLI4, SNX8, HRAS, CPLANE2, MTA1, TTLL12, TMUB1, SLC29A2, SNAPC2, GOLGA6L10, PCGF2, CHERP, THOP1, ZNF8-ERVK3-1, ZNF580, RRP1, RGS19, VPS9D1, RPL28, MED24, OXLD1, HNRNPA3P10,
TSSC4, ZNF358, RPS2P48, MLST8, STK25, PCYT2, TMEM175, DOHH, SLC25A10, CCNQ, TMEM250, SLX1A, SIX5, SLC75A1, MRPS34, MED22, DUS3L, WIZ, UBE2S, TPM3P2, NDOR1, UBE2M, TMEM259, CFL1, TRAF2,
AC007325.1, CPLX1, DPF3, PTDSS2, MRPL23, SREBF1, IGHMBP2, FBXW11P1, DNPH1, MRGBP, NOC4L, RAB1B, LGALS9DP, CROCC, CFAP119, AC002519.6, ADAM24P, AC007229.3, GUCY2GP, BTBD2, UBALD1, RANGAP1, IPO4, LONP1, GMPPB,
GPS1, MCM2, LZTS2, PTMAP5, RSAD1, SLC9A1, BRF1, CTU1, TRMT1, MAZ, OGFOD3, RP11-472F14.4, G6PC3, PHB1, ARRDC1, SF3A2, CD276, MPND, BCKDK, B4GALT7, PTBP1, ZNF512B, OXCT2, SLC25A39, AC017035.2,
ATG4D, STUB1, RP11-548K12.2, DEXI, LRRC37A14P, CBX2, PIGQ, TAF10, AL135787.1, ZNF574, PTGIR, SLC19A1, SPR, IMP4, TMEM109, ZNHIT2, MEPCE, CCDC137, KLC2, AC096664.2, RP11-216L13.21, CSNK1D, DMWD, PHF13, DAZAP1
